Organism: Homo sapiens
Source: Enrichr library DisGeNET
Set type: genes associated with a disease
Resource: https://www.disgenet.org

Genes (29):
ADAMTSL2, BLM, BSCL2, CTNND2, ERCC4, FMR1, GHR, HSPG2, ITPA, LMNA, MED12, MORC2, ORC4, P4HB, PCNT, POC1A, POLD1, PPP1R15B, RIN2, SEC24D, SELENON, SEMA5A, SERPINH1, SMARCAL1, SRCAP,
TRIM37, TRPS1, XRCC4, ZMPSTE24

Gene set: High pitched voice
